# P-type trefoil domain

Organism: Homo sapiens
Source: Enrichr library InterPro Domains 2019
Set type: genes whose proteins contain a domain or belong to a family
Resource: https://www.ebi.ac.uk/interpro/

Genes (9):
- GAA (alpha glucosidase)
- MGAM (maltase-glucoamylase)
- MGAM2 (maltase-glucoamylase 2 (putative))
- SI (sucrase-isomaltase)
- TFF1 (trefoil factor 1)
- TFF2 (trefoil factor 2)
- TFF3 (trefoil factor 3)
- ZP1 (zona pellucida glycoprotein 1)
- ZP4 (zona pellucida glycoprotein 4)
